Organism: Mus musculus
Source: Gene Ontology annotations
Aspect: biological process
Evidence codes: IEA electronic annotation; IMP mutant phenotype; ISO sequence orthology; ISS sequence or structural similarity

Genes annotated directly (4):
- Tbx3 (T-box 3): involved in, ISS; IEA; ISO
- Tmf1 (TATA element modulatory factor 1): acts upstream of or within, IMP PMID:23000399
- Foxd1 (forkhead box D1): involved in, IMP PMID:23284914
- Cga (glycoprotein hormones, alpha subunit): acts upstream of or within, IMP (occurs in pituitary gland) PMID:12114718

GO term: luteinizing hormone secretion
The regulated release of luteinizing hormone, a gonadotropic glycoprotein hormone secreted by the anterior pituitary.
Identifier: GO:0032275
Parent terms: is a gonadotropin secretion
